Organism: Homo sapiens
Source: DisGeNET, all sources
Class: Neoplastic Process

Score 0.3 or more (7):
IDH2, IDH1, DTX1, GDNF, HES1, HEY1, GFOD3P

Score below 0.1, mostly text-mined (21):
- TP53 (tumor protein p53)
- MGMT (O-6-methylguanine-DNA methyltransferase)
- MKI67 (marker of proliferation Ki-67)
- MIB1 (MIB E3 ubiquitin protein ligase 1)
- ATRX (ATRX chromatin remodeler)
- CACNA1F (calcium voltage-gated channel subunit alpha1 F)
- DCX (doublecortin)
- EZH2 (enhancer of zeste 2 polycomb repressive complex 2 subunit)
- GFAP (glial fibrillary acidic protein)
- HSPG2 (heparan sulfate proteoglycan 2)
- IGFBP2 (insulin like growth factor binding protein 2)
- CD99 (CD99 molecule (Xg blood group))
- PTEN (phosphatase and tensin homolog)
- RAB27B (RAB27B, member RAS oncogene family)
- TERT (telomerase reverse transcriptase)
- TIMP1 (TIMP metallopeptidase inhibitor 1)
- NES (nestin)
- CIC (capicua transcriptional repressor)
- MLH3 (mutL homolog 3)
- KAZALD1 (Kazal type serine peptidase inhibitor domain 1)
- LINC01194 (long independently transcribed non-coding RNA 1194)

Disease: Mixed Oligodendroglioma-Astrocytoma
UMLS: C0280793
